Organism: Sus scrofa
Source: Gene Ontology annotations
Aspect: biological process
Evidence codes: IBA biological aspect of ancestor; IEA electronic annotation

Genes annotated directly (4):
- LDB1 (LIM domain binding 1): involved in, IEA
- NUP133 (nucleoporin 133): involved in, IBA
- NUP155 (nucleoporin 155): involved in, IBA
- RAE1 (ribonucleic acid export 1): involved in, IBA

Further genes annotated to more specific terms (4):
NUP107, NUP160, NUP98, PCID2

GO term: transcription-dependent tethering of RNA polymerase II gene DNA at nuclear periphery
The chromosome organization process in which the DNA sequence containing a gene transcribed by RNA polymerase II is maintained in a specific location at the nuclear periphery. In S. cerevisiae, this process involves cis-acting DNA sequences such as the TATA box and upstream activating sequence (UAS) elements, trans-acting transcriptional activators, and also the 3'-UTR of the transcript.
Identifier: GO:0000972
Parent terms: is a chromosome organization
Child terms with annotated genes: post-transcriptional tethering of RNA polymerase II gene DNA at nuclear periphery (4)
